Organism: Homo sapiens
Source: Enrichr library PFOCR Pathways 2023
Set type: genes read from a pathway figure of a published paper
Resource: https://pfocr.wikipathways.org/

Genes (11):
APC AXIN2 BRAF EZH2 KRAS LRP6 MET RBP2 SHH SMO TNKS2

Gene list: PMC5437112 F1
Study: PMC5437112
